Gene list: LS411N LARGE INTESTINE
Species: Homo sapiens
Database: Enrichr library Cancer Cell Line Encyclopedia
Set type: genes highly expressed in a cancer cell line relative to other lines
Resource: https://portals.broadinstitute.org/ccle/home

Genes (83):
FMO5, ARID5B, PRSS1, MUC13, APOBEC1, ENPP3, MYH4, GIPC2, ANKS4B, ELAPOR1, SERPINA4, PLA2G2A, TMED6, H1-5, LYZ, SYCE3, PLEKHB1, PGM5, MYO1A, FAM201A, SLC12A2, LOC100506125, CDH17, FAIM2, RIPPLY1,
SMOC2, KCNQ1, HNF4G, SLC5A1, TMEM176A, FBXO4, SEMG1, SORBS1, CFTR, DEGS2, GLS2, OLFM4, BCL2L14, LOC387723, SUGT1P3, PLEKHS1, FCGBP, RASL11A, MGAT5, DDX6, NMNAT3, TM4SF5, LOC100128893, CLDN2, YBX2,
NHLRC2, SPINK4, CASC2, PCK1, PPP1R1B, MT1G, SAXO5, LGR5, CCDC186, ANKRD40CL, STOX1, NOXO1, KRTAP4-1, KREMEN1, FABP6, ASCL2, COLGALT2, IL20RA, HOXC5, LGALS4, PGGT1B, CIMIP2C, SOWAHA, EPHB3, SLC28A3,
ALOX12B, KCNE3, C9orf152, ST7-AS1, MCM9, LOC170425, ZIC5, TMEM144
